Organism: Xenopus tropicalis
Source: Gene Ontology annotations
Aspect: biological process
Evidence codes: ISS sequence or structural similarity

Genes annotated directly (1):
- tcf21 (transcription factor 21): acts upstream of or within, ISS

GO term: metanephric glomerular capillary formation
The process that gives rise to a metanephric glomerular capillary. This process pertains to the initial formation of a structure from unspecified parts.
Identifier: GO:0072277
Parent terms: is a glomerular capillary formation; part of metanephric glomerulus vasculature morphogenesis
